chemical compound accumulation: increased (octulose 8-phosphate)
Saccharomyces cerevisiae S288C, Saccharomyces Genome Database phenotype annotations

Parent terms: is a chemical compound accumulation: increased

Genes whose perturbation gives this phenotype (1):
- PYP1 (putative phosphoric monoester hydrolase): null, classical genetics PMID:30240188
